# Organelle membrane contact site

Organism: Homo sapiens
Source: Enrichr library Jensen COMPARTMENTS
Set type: proteins located in a subcellular compartment
Resource: http://compartments.jensenlab.org/

Genes (11):
ATG14, CANX, ESYT1, ESYT2, ESYT3, PIK3R4, RAB32, RAB38, STX17, TOMM20, ZFYVE1
